Organism: Homo sapiens
Source: ChEA3 tissue library, osteoblast
Content: genes co-expressed with the factor in samples of this tissue

Co-expressed genes (300):
RACGAP1, PRR11, PLK1, KIF4A, KIF22, TACC3, CDCA8, CKAP2L, TPX2, KIF2C, HJURP, NCAPH, KIF20A, CCNA2, PRC1, BUB1, KIFC1, MELK, TRIP13, MYBL2, RRM2, UBE2C, FANCD2, TTK, SACK1D,
CIP2A, GTSE1, TUBB4B, NCAPD2, RRM1, ECT2, GINS1, AURKB, HMGN2, BUB1B, CDCA5, NUSAP1, SPAG5, ZWINT, KIF15, ASF1B, DEPDC1B, BIRC5, TYMS, CDC20, LIG1, DHFR, FBXO43, EME1, FANCI,
TUBG1, CKAP2, DBF4B, CCNB2, GINS4, AC004381.6, FANCG, POLA2, PTMA, HMMR, MASTL, NCAPG, CCNF, INCENP, RAD54L, MCM7, WDR62, CCNB1, STIL, ERCC6L, RBMX, TRAIP, DLGAP5, KIF18A, CSE1L,
TUBA1B, SSRP1, RECQL4, KIF11, XRCC6, TIMELESS, CHAF1B, H2AX, HDGF, PKN3, HASPIN, KPNA2, SAE1, CENPO, SMC4, SHCBP1, RFWD3, PA2G4, MCM3, CDC45, CDK2, DEPDC1, STMN1, BLM, PPP2R5D,
TK1, RMI2, KIF24, NCAPD3, CDC25C, TMPO, PAICS, SF3A3, NUP107, NDC1, MSH2, ZYG11A, RFC3, POLR2D, POLE3, CDCA3, ORC1, YWHAE, POC1A, THOP1, FN3KRP, CEP55, GTF3C5, NDC80, NCAPH2,
KIF20B, PRMT5, SUMO3, E2F1, RAD51, ILF2, NRGN, NUP85, SUV39H1, MCM2, NRM, JPT1, DDX39A, KIF23, SKA3, RUVBL2, E2F2, SNRPA, FBXO5, ATAD2, MGME1, DNA2, SLC25A10, WDR76, FANCA,
POLD1, TDP1, APOBEC3B, HNRNPA1, XRCC5, NEIL3, NUP210, RBBP7, PPM1G, NSD2, EXOSC2, CEP72, RFC5, PSRC1, TEDC2, ABI3, TCOF1, ESPL1, CDK1, MACROH2A1, CDT1, HNRNPC, WRAP53, RAD51AP1, MTFR2,
MTBP, SMARCB1, MTHFD1, AURKA, MCM5, FIRRM, POLD2, DYNC2I2, CDC25A, TUBA1C, HAUS8, PRPF19, TOP2A, NUP93, PIMREG, EIF4A3, RAD18, HAUS5, ANLN, HNRNPL, PCNA, MAD2L1, DNAJC9, HELLS, DCAF15,
USP39, TTF2, PPIA, CADM4, NELFCD, DMBT1, MCM4, XRCC1, PSME3IP1, DSN1, RHBDL3, GEMIN4, ZWILCH, PPP1CA, POLA1, PARP2, CENPK, EFTUD2, FOXRED1, CDCA4, CCDC77, CCT7, PAK1, MIS18BP1, HDAC3,
GMPS, TOE1, RPA1, POLE2, NUP155, YWHAQ, CDCA7, PKMYT1, POLD3, LMNB1, RCC1, BAG6, TRAP1, GINS3, GAPDH, PLK4, UCP2, PFAS, RACK1, STARD8, GLE1, H2AZ1, SLC37A4, HERC5, HROB,
RANGAP1, NLE1, CPSF3, PSMD3, RFC2, KIF14, MYBPC2, CLDN5, CDC7, HNRNPD, RUMY4, CTNNBL1, UBE2S, ZDHHC22, PRIM1, TCF19, SHMT1, ARRB2, EZR, PAK4, RAE1, CCHCR1, SH3BP1, CDC6, EXOSC10,
DDIAS, LIN9, KCNAB3, KNSTRN, WBP11, KIF18B, NUP88, RABL6, PHF19, ELAVL1, NOC4L, EXO1, KNTC1, CEP128, GINS2, SRSF2, NEK2, NEMP1, BORA, GRK6, IDH3B, APEX2, NLRP3, RANBP1, SNRNP40

Transcription factor: FOXM1 (forkhead box M1)
